Organism: Homo sapiens
Source: DrugCentral

Targets (5):
- CHRM1 (cholinergic receptor muscarinic 1): agonist; pEC50 7.02; gpcr
- CHRM2 (cholinergic receptor muscarinic 2): agonist; pEC50 6.95; gpcr
- CHRM3 (cholinergic receptor muscarinic 3): agonist; mechanism of action; pEC50 6.97; gpcr
- CHRM4 (cholinergic receptor muscarinic 4): agonist; pEC50 7.15; gpcr
- CHRM5 (cholinergic receptor muscarinic 5): agonist; pEC50 7; gpcr

Compound: pilocarpine
